Organism: Homo sapiens
Source: Harmonizome dataset DISEASES Text-mining Gene-Disease Association Evidence Scores
Set type: disease
Association: gene-disease associations from automated text-mining of biomedical literature
Measurement: association by text-mining

Genes (33):
- AFP (alpha fetoprotein)
- MARVELD2 (MARVEL domain containing 2)
- PAGE5 (PAGE family member 5)
- TCN1 (transcobalamin 1)
- DNER (delta/notch like EGF repeat containing)
- PRKACA (protein kinase cAMP-activated catalytic subunit alpha)
- NTS (neurotensin)
- PRKCA (protein kinase C alpha)
- KRT7 (keratin 7)
- KRT19 (keratin 19)
- HGFAC (HGF activator)
- AGR2 (anterior gradient 2, protein disulphide isomerase family member)
- PCSK1 (proprotein convertase subtilisin/kexin type 1)
- NR0B2 (nuclear receptor subfamily 0 group B member 2)
- ADGRV1 (adhesion G protein-coupled receptor V1)
- DNAJB1 (DnaJ heat shock protein family (Hsp40) member B1)
- CCKBR (cholecystokinin B receptor)
- ARG1 (arginase 1)
- HK2 (hexokinase 2)
- CLDN4 (claudin 4)
- GPC3 (glypican 3)
- LATS1 (large tumor suppressor kinase 1)
- CLDN5 (claudin 5)
- HGF (hepatocyte growth factor)
- SKP2 (S-phase kinase associated protein 2)
- SDC1 (syndecan 1)
- AGO2 (argonaute RISC catalytic component 2)
- CLDN1 (claudin 1)
- SYP (synaptophysin)
- CLDN7 (claudin 7)
- MIB1 (MIB E3 ubiquitin protein ligase 1)
- ENO2 (enolase 2)
- RASSF1 (Ras association domain family member 1)

Gene set: hepatocellular fibrolamellar carcinoma
